# central nervous system (part 7 of 8)

Organism: Mus musculus
Source: Alliance of Genome Resources curated wild-type expression
Aspect: anatomical structure
Further genes annotated only to more specific terms: 8210

Genes expressed here, continued:
- Zfp84: (TS17, RNA in situ) PMID:15618518
- Ak3: (TS22, RNA in situ) PMID:14681479
- Crebbp (CREB binding protein): (TS18, RNA in situ) PMID:15618518; (TS17, RNA in situ) PMID:15618518
- Crls1: (TS22, RNA in situ) PMID:14681479
- Abca4: (TS22, RNA in situ) PMID:14681479
- Klf15 (Kruppel-like transcription factor 15): (TS26, RNA in situ) PMID:15953540; (TS22, RNA in situ) PMID:15953540; 2 more
- Max (Max protein): (TS17, RNA in situ) PMID:15618518; (TS16, RNA in situ) PMID:15618518
- Ctnna2: (TS22, RNA in situ) PMID:14681479
- Mab21l1: (TS28, RNA in situ) PMID:15226823; (TS24, RNA in situ) PMID:15226823
- Syngr3: (TS28, RNA in situ) PMID:15939374
- Ghitm: (TS22, RNA in situ) PMID:14681479; (TS15, RNA in situ) PMID:16412389
- Zfp61: (TS17, RNA in situ) PMID:15618518
- Rgs9: (TS28, RNA in situ) PMID:15226823
- Alg8: (TS22, RNA in situ) PMID:14681479
- Igf1: (TS22, RNA in situ) PMID:14681479
- Ca2: (TS22, RNA in situ) PMID:14681479
- Calm3 (calmodulin 3): (TS22, RNA in situ) PMID:14681479
- Aebp1: (TS22, RNA in situ) PMID:14681479
- Arid3a: (TS17, RNA in situ) PMID:15618518; (TS21, RNA in situ) PMID:15618518
- Mkrn2: (TS17, RNA in situ) PMID:15618518
- Nkd1: (TS17, RNA in situ) PMID:15511637; (TS24, RNA in situ) PMID:15226823
- Gars1: (TS22, RNA in situ) PMID:14681479
- Pla2g2e: (TS22, RNA in situ) PMID:14681479
- Gabpa: (TS17, RNA in situ) PMID:15618518; (TS21, RNA in situ) PMID:15618518; 3 more
- Sez6l2: (TS28, RNA in situ) PMID:15226823; (TS24, RNA in situ) PMID:15226823
- Zfp398: (TS17, RNA in situ) PMID:15618518; (TS21, RNA in situ) PMID:15618518
- Fuca2: (TS22, RNA in situ) PMID:14681479
- Slc7a8: (TS22, RNA in situ) PMID:14681479
- Ppp2r1a: (TS22, RNA in situ) PMID:14681479
- Pfas: (TS22, RNA in situ) PMID:14681479
- Ndst3: (TS22, RNA in situ) PMID:14681479
- Ring1: (TS21, RNA in situ) PMID:15618518; (TS15, RNA in situ) PMID:9312051; 4 more
- Rfx2: (TS22, RNA in situ) PMID:14681479; (TS17, RNA in situ) PMID:15618518
- Zfp287: (TS17, RNA in situ) PMID:15618518
- Epas1: (TS17, RNA in situ) PMID:15618518
- Jun: (TS18, RNA in situ) PMID:15618518; (TS16, RNA in situ) PMID:15618518; 1 more
- Ube2k: (TS22, RNA in situ) PMID:14681479
- Sparc: (TS28, RNA in situ) PMID:15226823
- Cdk5r1: (TS22, RNA in situ) PMID:14681479; (TS28, RNA in situ) PMID:15226823; 1 more
- Flot1: (TS22, RNA in situ) PMID:14681479
- Pou2f3: (TS17, RNA in situ) PMID:15618518
- Mlxipl: (TS17, RNA in situ) PMID:15618518; (TS18, RNA in situ) PMID:15618518
- Slc32a1: (TS22, RNA in situ) PMID:14681479; (TS19, RNA in situ) PMID:15826867
- Meis2: (TS22, RNA in situ) PMID:14681479; (TS27, RNA in situ) PMID:15618518; 1 more
- Pgrmc2: (TS28, RNA in situ) PMID:15226823
- Cenpb (centromere protein B): (TS17, RNA in situ) PMID:15618518; (TS18, RNA in situ) PMID:15618518
- Gpr12: (TS22, RNA in situ) PMID:12574419; (TS26, RNA in situ) PMID:12574419
- Klf6: (TS27, RNA in situ) PMID:15618518; (TS17, RNA in situ) PMID:15618518; 2 more
- Phc2: (TS24, RNA in situ) PMID:15226823; (TS28, RNA in situ) PMID:15226823
- Dpysl4: (TS22, RNA in situ) PMID:14681479; (TS24, RNA in situ) PMID:15226823; 1 more
- Evx2: (TS17, RNA in situ) PMID:7579515; (TS27, RNA in situ) PMID:15618518; 1 more
- Tpm2: (TS28, RNA in situ) PMID:15226823
- Zfp879: (TS18, RNA in situ) PMID:15618518; (TS17, RNA in situ) PMID:15618518
- Irx6: (TS21, RNA in situ) PMID:15618518; (TS27, RNA in situ) PMID:15618518
- Aip: (TS18, RNA in situ) PMID:15618518; (TS27, RNA in situ) PMID:15618518; 2 more
- Pex2: (TS16, RNA in situ) PMID:15618518; (TS17, RNA in situ) PMID:15618518
- Zfp597 (zinc finger protein 597): (TS17, RNA in situ) PMID:15618518
- Qtrt1: (TS22, RNA in situ) PMID:14681479
- Lpp: (TS18, RNA in situ) PMID:15618518; (TS17, RNA in situ) PMID:15618518
- Pbx1: (TS27, RNA in situ) PMID:15618518; (TS18, RNA in situ) PMID:15618518; 2 more
- Phf6: (TS24, immunohistochemistry) PMID:17698420; (TS23, RNA in situ) PMID:17698420; 5 more
- Pole: (TS22, RNA in situ) PMID:14681479
- Rnu11: (TS15, RNA in situ) PMID:25492806; (TS17, RNA in situ) PMID:25492806; 1 more
- Zfhx2: (TS21, RNA in situ) PMID:15618518
- Nfx1 (nuclear transcription factor, X-box binding 1): (TS17, RNA in situ) PMID:15618518
- Get3: (TS27, RNA in situ) PMID:14651920; (TS25, RNA in situ) PMID:14651920; 1 more
- Hsd3b9: (TS22, RNA in situ) PMID:14681479
- Bmi1: (TS22, RNA in situ) PMID:14681479; (TS17, RNA in situ) PMID:15618518; 1 more
- Psd2: (TS21, RNA in situ) PMID:16707115; (TS26, RNA in situ) PMID:16707115
- Spast: (TS22, RNA in situ) PMID:14681479
- Zyx: (TS17, RNA in situ) PMID:15618518; (TS16, RNA in situ) PMID:15618518; 2 more
- Dhcr24: (TS22, RNA in situ) PMID:14681479
- Dab2: (TS19, immunohistochemistry) PMID:18680569; (TS14, immunohistochemistry) PMID:18680569; 3 more
- E4f1: (TS17, RNA in situ) PMID:15618518; (TS22, RNA in situ) PMID:14681479
- Col4a1: (TS22, RNA in situ) PMID:14681479
- Nfyc: (TS21, RNA in situ) PMID:15618518; (TS17, RNA in situ) PMID:15618518
- Tec: (TS14, RNA in situ) PMID:9419413; (TS17, RNA in situ) PMID:9419413; 1 more
- Ptprt: (TS22, RNA in situ) PMID:14681479
- Zscan20: (TS18, RNA in situ) PMID:15618518; (TS17, RNA in situ) PMID:15618518
- G6pc3: (TS22, RNA in situ) PMID:14681479
- Zfp105: (TS17, RNA in situ) PMID:15618518
- Pmm2: (TS22, RNA in situ) PMID:14681479
- Nfatc2: (TS17, RNA in situ) PMID:15618518
- Brd7: (TS17, RNA in situ) PMID:15618518; (TS21, RNA in situ) PMID:15618518; 1 more
- Slc16a6: (TS22, RNA in situ) PMID:14681479
- Zfp974: (TS17, RNA in situ) PMID:15618518
- Abt1: (TS22, RNA in situ) PMID:14681479; (TS17, RNA in situ) PMID:15618518
- Sap18: (TS27, RNA in situ) PMID:15618518; (TS21, RNA in situ) PMID:15618518; 1 more
- Tecr: (TS22, RNA in situ) PMID:14681479
- Rfc3: (TS24, RNA in situ) PMID:15226823
- Meox1: (TS17, RNA in situ) PMID:15618518
- Ndufs5: (TS22, RNA in situ) PMID:14681479
- Grik1: (TS22, RNA in situ) PMID:14681479
- Opcml: (TS20, RNA in situ) PMID:39349721; (TS21, RNA in situ) PMID:39349721
- Gpc4: (TS14, RNA in situ) PMID:15830372; (TS15, RNA in situ) PMID:15830372; 2 more
- Prpf40a: (TS22, RNA in situ) PMID:14681479
- Kif21a: (TS19, immunohistochemistry) PMID:22465342; (TS17, immunohistochemistry) PMID:22465342
- Stau1: (TS17, RNA in situ) PMID:23821644
- Etv5: (TS21, RNA in situ) PMID:15618518; (TS27, RNA in situ) PMID:15618518
- Pde8b: (TS22, RNA in situ) PMID:14681479
- Six3os1: (TS20, RNA in situ) PMID:15226823
- B4galt2: (TS22, RNA in situ) PMID:14681479
- Tsc22d4: (TS27, RNA in situ) PMID:15618518; (TS20, RNA in situ) PMID:11707329; 3 more
- Repin1: (TS17, RNA in situ) PMID:15618518; (TS18, RNA in situ) PMID:15618518
- Vars1: (TS22, RNA in situ) PMID:14681479
- Inpp1: (TS22, RNA in situ) PMID:14681479
- Pmch: (TS22, RNA in situ) PMID:14681479
- Atp6v0c (ATPase, H+ transporting, lysosomal V0 subunit C): (TS22, RNA in situ) PMID:14681479
- Tnfaip3 (tumor necrosis factor, alpha-induced protein 3): (TS28, RNA in situ) PMID:15226823
- Dip2a: (TS22, RNA in situ) PMID:14681479; (TS15, RNA in situ) PMID:12137943
- Col22a1: (TS24, RNA in situ) PMID:15226823
- Ndufa2: (TS22, RNA in situ) PMID:14681479
- Pld2: (TS22, RNA in situ) PMID:14681479
- Snw1: (TS22, RNA in situ) PMID:14681479
- Id2: (TS18, RNA in situ) PMID:15618518; (TS24, RNA in situ) PMID:15226823; 3 more
- Nop56: (TS28, RNA in situ) PMID:15226823
- Fabp3: (TS22, RNA in situ) PMID:14681479
- F2rl2: (TS23, RNA in situ) PMID:15457341; (TS24, RNA in situ) PMID:15457341
- Gstt1: (TS22, RNA in situ) PMID:14681479
- Gm6710: (TS28, RNA in situ) PMID:15226823
- Ehmt1: (TS22, RNA in situ) PMID:14681479
- Gusb: (TS22, RNA in situ) PMID:14681479
- Bhlhe23: (TS22, RNA in situ) PMID:14681479
- Pcdhgc4 (protocadherin gamma subfamily C, 4): (TS24, RNA in situ) PMID:15226823; (TS28, RNA in situ) PMID:15226823
- Trim35: (TS21, RNA in situ) PMID:15618518; (TS24, RNA in situ) PMID:15226823; 1 more
- Rcor3: (TS17, RNA in situ) PMID:15618518; (TS18, RNA in situ) PMID:15618518
- Mmut: (TS17, RNA in situ) PMID:23022071
- Araf: (TS24, RNA in situ) PMID:15226823; (TS28, RNA in situ) PMID:15226823
- Ezr: (TS22, RNA in situ) PMID:14681479
- Slc25a3: (TS22, RNA in situ) PMID:14681479
- Hnf1a: (TS17, RNA in situ) PMID:15618518
- Fbxo27: (TS24, RNA in situ) PMID:15226823; (TS28, RNA in situ) PMID:15226823
- Sv2b: (TS22, RNA in situ) PMID:14681479
- Coro1b: (TS23, immunohistochemistry) PMID:23562652
- Cdh2: (TS22, RNA in situ) PMID:14681479; (TS15, immunohistochemistry) PMID:8612964; 2 more
- Trim62: (TS17, RNA in situ) PMID:15618518; (TS21, RNA in situ) PMID:15618518
- Cited2: (TS21, RNA in situ) PMID:15618518; (TS16, RNA in situ) PMID:15618518; 3 more
- Mxd3: (TS21, RNA in situ) PMID:15618518; (TS28, RNA in situ) PMID:15226823; 2 more
- Asf1a: (TS17, RNA in situ) PMID:15618518
- Gtf2h4: (TS17, RNA in situ) PMID:15618518
- Cltb: (TS24, RNA in situ) PMID:15226823
- Pcnt: (TS21, RNA in situ) PMID:16534625
- Dbx2: (TS18, RNA in situ) PMID:15618518; (TS18, RNA in situ) PMID:33497014; 3 more
- Cnih1: (TS22, RNA in situ) PMID:14681479
- Hells: (TS28, RNA in situ) PMID:15226823; (TS24, RNA in situ) PMID:15226823
- Sema4g (sema domain, immunoglobulin domain (Ig), transmembrane domain (TM) and short cytoplasmic domain, (semaphorin) 4G): (TS24, RNA in situ) PMID:15226823; (TS28, RNA in situ) PMID:15226823
- Pcbd2 (pterin 4 alpha carbinolamine dehydratase/dimerization cofactor of hepatocyte nuclear factor 1 alpha (TCF1) 2): (TS17, RNA in situ) PMID:15618518
- Atp6v0a1: (TS22, RNA in situ) PMID:14681479
- Fzd4: (TS22, RNA in situ) PMID:14681479
- Zfp91: (TS21, RNA in situ) PMID:15618518; (TS17, RNA in situ) PMID:15618518
- Ippk: (TS22, RNA in situ) PMID:14681479
- Six6: (TS27, RNA in situ) PMID:15618518; (TS28, RNA in situ) PMID:15226823; 2 more
- Hoxa9: (TS22, RNA in situ) PMID:14681479; (TS17, RNA in situ) PMID:15618518; 3 more
- Cacng4: (TS24, RNA in situ) PMID:15226823
- Kctd5: (TS17, RNA in situ) PMID:15618518
- Ttl: (TS22, RNA in situ) PMID:14681479
- Ahctf1: (TS18, RNA in situ) PMID:15618518; (TS21, RNA in situ) PMID:15618518; 1 more
- Prox1: (TS20, RNA in situ) PMID:7908825; (TS26, RNA in situ) PMID:7908825; 2 more
- Zfp146: (TS17, RNA in situ) PMID:15618518
- Hif1a: (TS28, RNA in situ) PMID:15226823; (TS17, RNA in situ) PMID:15618518; 1 more
- Mknk2: (TS28, RNA in situ) PMID:15226823
- Dlx4: (TS18, RNA in situ) PMID:15618518; (TS17, RNA in situ) PMID:15618518
- Sgpl1: (TS22, RNA in situ) PMID:14681479
- Amy1: (TS22, RNA in situ) PMID:14681479
- Nsd1: (TS27, RNA in situ) PMID:15618518; (TS17, RNA in situ) PMID:15618518; 1 more
- Pttg1ip: (TS22, RNA in situ) PMID:14681479
- Mybl1: (TS17, RNA in situ) PMID:15618518; (TS21, RNA in situ) PMID:15618518
- Nutf2: (TS23, RNA in situ) PMID:21267068
- Nrtn: (TS22, RNA in situ) PMID:14681479
- Tcea1: (TS17, RNA in situ) PMID:15618518; (TS27, RNA in situ) PMID:15618518
- H2bc4: (TS22, RNA in situ) PMID:14681479
- Map2k2: (TS22, RNA in situ) PMID:14681479
- Thtpa: (TS22, RNA in situ) PMID:14681479
- Nkx2-2: (TS16, RNA in situ) PMID:8575293; (TS27, RNA in situ) PMID:15618518; 1 more
- Mfng: (TS22, RNA in situ) PMID:14681479
- Map2k4: (TS15, immunohistochemistry) PMID:15731347; (TS22, RNA in situ) PMID:14681479; 1 more
- Erbb3: (TS17, RNA in situ) PMID:9342050
- Ctcfl: (TS22, RNA in situ) PMID:14681479
- Pcyox1: (TS22, RNA in situ) PMID:14681479
- Mdm2: (TS17, RNA in situ) PMID:15618518; (TS18, RNA in situ) PMID:15618518
- Ndrg1: (TS27, RNA in situ) PMID:15618518; (TS21, RNA in situ) PMID:15618518
- E2f5: (TS19, RNA in situ) PMID:9376316; (TS17, RNA in situ) PMID:15618518; 1 more
- Fos: (TS21, RNA in situ) PMID:15618518; (TS17, RNA in situ) PMID:15618518; 1 more
- Kmo: (TS22, RNA in situ) PMID:14681479
- Cbx3: (TS28, RNA in situ) PMID:15226823
- Ndufab1: (TS22, RNA in situ) PMID:14681479
- Cyfip1: (TS22, RNA in situ) PMID:9756361
- Adipor2: (TS28, RNA in situ) PMID:15226823
- Fhl4: (TS17, RNA in situ) PMID:15618518
- Batf: (TS18, RNA in situ) PMID:15618518; (TS17, RNA in situ) PMID:15618518
- Itgb5: (TS22, RNA in situ) PMID:11936189; (TS20, RNA in situ) PMID:11936189; 1 more
- Numbl: (TS20, RNA in situ) PMID:9169836
- Art1: (TS22, RNA in situ) PMID:14681479
- Lmo1: (TS22, RNA in situ) PMID:14681479; (TS27, RNA in situ) PMID:15618518; 1 more
- Atp1a1: (TS18, RNA in situ) PMID:15618518; (TS16, RNA in situ) PMID:15618518; 2 more
- Cdh13 (cadherin 13): (TS22, RNA in situ) PMID:14681479
- Acin1: (TS28, RNA in situ) PMID:15226823
- Ndufa10 (NADH:ubiquinone oxidoreductase subunit A10): (TS22, RNA in situ) PMID:14681479
- Gpx4: (TS28, RNA in situ) PMID:15226823; (TS22, RNA in situ) PMID:14681479; 1 more
- Ano1: (TS22, RNA in situ) PMID:14681479
- Srr: (TS22, RNA in situ) PMID:14681479
- Kat2b: (TS17, RNA in situ) PMID:15618518
- Snai2: (TS17, RNA in situ) PMID:15618518; (TS27, RNA in situ) PMID:15618518
- Hoxb3: (TS20, RNA in situ) PMID:1582411; (TS27, RNA in situ) PMID:15618518; 1 more
- Gpx6: (TS22, RNA in situ) PMID:14681479
- Zfp810 (zinc finger protein 810): (TS17, RNA in situ) PMID:15618518; (TS18, RNA in situ) PMID:15618518
- Lsamp: (TS20, RNA in situ) PMID:39349721; (TS21, RNA in situ) PMID:39349721; 1 more
- Vps26b: (TS17, RNA in situ) PMID:15618518; (TS27, RNA in situ) PMID:15618518; 2 more
- Ing3: (TS17, RNA in situ) PMID:15618518; (TS21, RNA in situ) PMID:15618518; 1 more
- Abcb10: (TS22, RNA in situ) PMID:14681479
- Col2a1: (TS24, RNA in situ) PMID:9119111; (TS20, RNA in situ) PMID:9119111; 7 more
- Trp53inp1: (TS22, RNA in situ) PMID:14681479
- Klhl12: (TS17, RNA in situ) PMID:15618518; (TS18, RNA in situ) PMID:15618518
- Gstz1: (TS22, RNA in situ) PMID:14681479
- Slc7a4: (TS22, RNA in situ) PMID:14681479
- Hmgn3: (TS17, RNA in situ) PMID:15618518; (TS18, RNA in situ) PMID:15618518
- Atic: (TS22, RNA in situ) PMID:14681479
- Calb1: (TS22, RNA in situ) PMID:14681479
- Zbtb17 (zinc finger and BTB domain containing 17): (TS17, RNA in situ) PMID:15618518; (TS18, RNA in situ) PMID:15618518
- Gan: (TS22, RNA in situ) PMID:14681479
- Kctd11: (TS14, RNA in situ) PMID:12186855
- Bbx (bobby sox HMG box containing): (TS17, RNA in situ) PMID:15618518; (TS27, RNA in situ) PMID:15618518; 1 more
- Cdh5: (TS22, RNA in situ) PMID:14681479
- Fgf10: (TS22, RNA in situ) PMID:14681479
- Pde1c: (TS22, RNA in situ) PMID:14681479
- Atp5pd: (TS22, RNA in situ) PMID:14681479
- Hoxb5: (TS20, RNase protection) PMID:1989904; (TS17, RNA in situ) PMID:15618518; 3 more
- Ahcyl1 (S-adenosylhomocysteine hydrolase-like 1): (TS22, RNA in situ) PMID:14681479
- Lpxn: (TS17, RNA in situ) PMID:15618518
- Cox10 (heme A:farnesyltransferase cytochrome c oxidase assembly factor 10): (TS22, RNA in situ) PMID:14681479
- Rfx3: (TS21, RNA in situ) PMID:15618518; (TS17, RNA in situ) PMID:15618518; 1 more
- Map4k3: (TS22, RNA in situ) PMID:14681479
- Ndn: (TS27, knock-in reporter) PMID:10508517; (TS26, knock-in reporter) PMID:10508517; 9 more
- Cdh10: (TS22, RNA in situ) PMID:14681479
- Igsf5: (TS22, RNA in situ) PMID:14681479
- Zkscan2: (TS17, RNA in situ) PMID:15618518; (TS18, RNA in situ) PMID:15618518
- Mtss1: (TS26, RNA in situ) PMID:12482861; (TS20, RNA in situ) PMID:12482861
- Piga: (TS19, RNA in situ) PMID:31232685
- Slc8a1: (TS22, RNA in situ) PMID:14681479
- Fgf15: (TS22, RNA in situ) PMID:14681479
- Zfp113: (TS17, RNA in situ) PMID:15618518; (TS18, RNA in situ) PMID:15618518
- Nipbl: (TS22, RNA in situ) PMID:14681479; (TS17, RNA in situ) PMID:26206533; 1 more
- Cox4i2: (TS22, RNA in situ) PMID:14681479
- Cnot7: (TS17, RNA in situ) PMID:15618518
- A930036K24Rik: (TS24, RNA in situ) PMID:15226823
- Qpct: (TS22, RNA in situ) PMID:14681479
- Tcf23: (TS17, RNA in situ) PMID:15618518
- Pcca: (TS22, RNA in situ) PMID:14681479
- Tmem35a: (TS19, RNA in situ) PMID:27170659; (TS28, RNA in situ) PMID:15226823
- Arid5b: (TS27, RNA in situ) PMID:15618518; (TS21, RNA in situ) PMID:15618518; 1 more
- Mybbp1a: (TS22, RNA in situ) PMID:14681479
- Ca12: (TS22, RNA in situ) PMID:14681479
- Rffl: (TS16, RNA in situ) PMID:15618518; (TS17, RNA in situ) PMID:15618518
- Batf3: (TS17, RNA in situ) PMID:15618518; (TS16, RNA in situ) PMID:15618518
- Birc2: (TS18, RNA in situ) PMID:15618518; (TS17, RNA in situ) PMID:15618518
- Acvr2a: (TS20, RNA in situ) PMID:7821227
- Has3 (hyaluronan synthase 3): (TS22, RNA in situ) PMID:14681479
- BE949265: (TS28, RNA in situ) PMID:15226823
- Rangrf: (TS28, RNA in situ) PMID:15226823
- Dusp26: (TS28, RNA in situ) PMID:15226823
- Rnf139: (TS18, RNA in situ) PMID:15618518; (TS17, RNA in situ) PMID:15618518
- Jade2: (TS17, RNA in situ) PMID:15618518; (TS18, RNA in situ) PMID:15618518
- Iqgap1: (TS15, RNA in situ) PMID:15457341; (TS18, RNA in situ) PMID:15457341; 6 more
- Inpp5j: (TS22, RNA in situ) PMID:14681479
- Krtcap2 (keratinocyte associated protein 2): (TS28, RNA in situ) PMID:15226823
- Smu1: (TS24, RNA in situ) PMID:15226823
- Supt16: (TS22, RNA in situ) PMID:14681479; (TS24, RNA in situ) PMID:15226823; 1 more
- Pecam1: (TS20, immunohistochemistry) PMID:37509073
- Adar: (TS22, RNA in situ) PMID:14681479
- Cdkn1b: (TS28, RNA in situ) PMID:15226823
- Psap: (TS22, RNA in situ) PMID:14681479
- Abi2: (TS20, RNA in situ) PMID:10995551; (TS24, RNA in situ) PMID:10995551
- Rdx: (TS24, RNA in situ) PMID:23229862
- Crip2: (TS21, RNA in situ) PMID:15618518
- Atp5pb: (TS22, RNA in situ) PMID:14681479
- Asns: (TS22, RNA in situ) PMID:14681479
- Nkain1: (TS24, RNA in situ) PMID:15226823
- Dcx: (TS20, RNA in situ) PMID:9837748; (TS22, RNA in situ) PMID:16869982; 1 more
- Megf8: (TS17, RNA in situ) PMID:24052814
- Ak2: (TS22, RNA in situ) PMID:14681479
- Uhrf1: (TS18, RNA in situ) PMID:15618518; (TS27, RNA in situ) PMID:15618518; 2 more
- Kcnn4: (TS22, RNA in situ) PMID:14681479
- Rev3l: (TS22, RNA in situ) PMID:14681479
- Brwd1: (TS22, RNA in situ) PMID:14681479
- Nkx2-1: (TS21, RNA in situ) PMID:15618518; (TS27, RNA in situ) PMID:15618518; 1 more
- Emc7: (TS28, RNA in situ) PMID:15226823
- Drd4: (TS22, RNA in situ) PMID:14681479
- Slc15a2: (TS22, RNA in situ) PMID:14681479
- Slc26a7: (TS22, RNA in situ) PMID:14681479
- Gsta1 (glutathione S-transferase, alpha 1 (Ya)): (TS22, RNA in situ) PMID:14681479
- Rorc: (TS17, RNA in situ) PMID:15618518; (TS21, RNA in situ) PMID:15618518
- Nfkbia: (TS17, RNA in situ) PMID:15618518; (TS18, RNA in situ) PMID:15618518
- Hoxa2: (TS17, RNA in situ) PMID:15618518; (TS22, RNA in situ) PMID:14681479
- Agpat5: (TS24, RNA in situ) PMID:15226823; (TS28, RNA in situ) PMID:15226823; 1 more
- S100a10: (TS22, RNA in situ) PMID:14681479
- Spdef: (TS17, RNA in situ) PMID:15618518; (TS22, RNA in situ) PMID:14681479; 1 more
- Entpd1: (TS22, RNA in situ) PMID:14681479
- Hoxd4: (TS20, RNA in situ) PMID:2576400; (TS27, RNA in situ) PMID:15618518; 5 more
- Tlx1: (TS21, RNA in situ) PMID:15618518; (TS22, RNA in situ) PMID:14681479
- Grb14: (TS22, immunohistochemistry) PMID:39343875
- Aldh18a1: (TS22, RNA in situ) PMID:14681479
- Dtna: (TS24, RNA in situ) PMID:15226823; (TS28, RNA in situ) PMID:15226823
- Kcne2: (TS22, RNA in situ) PMID:14681479
- Rps6kb1: (TS28, RNA in situ) PMID:15226823
- Trmt10c: (TS17, RNA in situ) PMID:26238476
- Uqcrh: (TS21, RNA in situ) PMID:14651920; (TS27, RNA in situ) PMID:14651920; 2 more
- Wdfy2: (TS18, RNA in situ) PMID:15618518; (TS17, RNA in situ) PMID:15618518
- Phf21a: (TS21, RNA in situ) PMID:15618518; (TS27, RNA in situ) PMID:15618518; 1 more
- Wls: (TS23, RNA in situ) PMID:21267068
- Mknk1: (TS22, RNA in situ) PMID:14681479
- Pcna: (TS28, RNA in situ) PMID:10891596
- Rtn1: (TS28, RNA in situ) PMID:15226823; (TS24, RNA in situ) PMID:15226823
- Rax: (TS27, RNA in situ) PMID:15618518; (TS22, RNA in situ) PMID:14681479; 1 more
- Zfand5: (TS17, RNA in situ) PMID:15618518; (TS22, RNA in situ) PMID:14681479
- Prmt5 (protein arginine N-methyltransferase 5): (TS28, RNA in situ) PMID:15226823
- Mir124a-1: (TS17, RNA in situ) PMID:16369549; (TS20, RNA in situ) PMID:20558326
- Egfr: (TS15, immunohistochemistry) PMID:30157281
- St3gal3: (TS22, RNA in situ) PMID:14681479
- Ndufb9: (TS22, RNA in situ) PMID:14681479
- Ifrd1: (TS20, RNA in situ) PMID:9722946
- Adh5: (TS22, RNA in situ) PMID:14681479
- Mgst1: (TS22, RNA in situ) PMID:14681479
- Ccnk: (TS24, RNA in situ) PMID:15226823
- Btf3l4: (TS28, RNA in situ) PMID:15226823; (TS24, RNA in situ) PMID:15226823; 1 more
- Lmo4: (TS24, RNA in situ) PMID:15226823; (TS27, RNA in situ) PMID:15618518; 3 more
- Slc14a2: (TS22, RNA in situ) PMID:14681479; (TS23, RNA in situ) PMID:21267068
- Ndrg3: (TS21, RNA in situ) PMID:15618518; (TS17, RNA in situ) PMID:15618518; 2 more
- Pigv (phosphatidylinositol glycan anchor biosynthesis, class V): (TS22, RNA in situ) PMID:14681479
- Phpt1 (phosphohistidine phosphatase 1): (TS22, RNA in situ) PMID:14681479
- Mesp2 (mesoderm posterior 2): (TS18, RNA in situ) PMID:15618518; (TS21, RNA in situ) PMID:15618518; 1 more
- Mcm5: (TS22, RNA in situ) PMID:14681479; (TS15, RNA in situ) PMID:9601985
- Brca2: (TS22, RNA in situ) PMID:14681479
- Celsr2: (TS16, RNA in situ) PMID:11850187
- Pkhd1l1: (TS16, RNA in situ) PMID:15618518; (TS18, RNA in situ) PMID:15618518
- Akr1a1: (TS22, RNA in situ) PMID:14681479; (TS14, RNA in situ) PMID:10842086
- Prkag2: (TS22, RNA in situ) PMID:14681479
- Nfe2: (TS16, RNA in situ) PMID:15618518; (TS17, RNA in situ) PMID:15618518
- Npr2: (TS22, RNA in situ) PMID:14681479
- Emx1: (TS21, RNA in situ) PMID:15618518; (TS27, RNA in situ) PMID:15618518
- BF642824: (TS25, RNA in situ) PMID:14651920; (TS21, RNA in situ) PMID:14651920; 1 more
- Atp1b2 (ATPase, Na+/K+ transporting, beta 2 polypeptide): (TS22, RNA in situ) PMID:14681479; (TS28, RNA in situ) PMID:15226823
- Top2a: (TS22, RNA in situ) PMID:14681479
- Osr2: (TS27, RNA in situ) PMID:15618518; (TS17, RNA in situ) PMID:15618518; 1 more
- Lhx6: (TS22, RNA in situ) PMID:14681479; (TS21, RNA in situ) PMID:15618518; 2 more
- St3gal1: (TS22, RNA in situ) PMID:14681479
- Igfbpl1 (insulin-like growth factor binding protein-like 1): (TS22, RNA in situ) PMID:14681479; (TS28, RNA in situ) PMID:15939374
- E2f6: (TS17, RNA in situ) PMID:15618518; (TS22, RNA in situ) PMID:14681479; 1 more
- Asb4 (ankyrin repeat and SOCS box-containing 4): (TS22, RNA in situ) PMID:14681479
- Cds1: (TS22, RNA in situ) PMID:14681479
- Mecom: (TS21, RNA in situ) PMID:15618518; (TS17, RNA in situ) PMID:15618518; 1 more
- Csnk1a1 (casein kinase 1, alpha 1): (TS28, RNA in situ) PMID:15226823
- Ntm: (TS22, RNA in situ) PMID:14681479
- Mbnl1: (TS21, RNA in situ) PMID:15618518; (TS18, RNA in situ) PMID:15618518; 1 more
- Etfb: (TS22, RNA in situ) PMID:14681479; (TS28, RNA in situ) PMID:15226823
- Apod: (TS19, RNA in situ) PMID:11744388
- Nell2: (TS18, RNA in situ) PMID:33497014
- St6gal1: (TS22, RNA in situ) PMID:14681479
- Nfia: (TS22, RNA in situ) PMID:14681479; (TS17, RNA in situ) PMID:15618518; 3 more
- Slc12a5: (TS19, RNA in situ) PMID:14648690; (TS22, immunohistochemistry) PMID:26110920
- Ndrg4: (TS27, RNA in situ) PMID:15618518; (TS21, RNA in situ) PMID:15618518; 1 more
- B4galt1: (TS22, RNA in situ) PMID:14681479
- Idi1: (TS22, RNA in situ) PMID:14681479
- Hdc: (TS22, RNA in situ) PMID:14681479
- Tab2: (TS22, RNA in situ) PMID:14681479
- Rbm39 (RNA binding motif protein 39): (TS28, RNA in situ) PMID:15226823
- Ehf: (TS17, RNA in situ) PMID:15618518; (TS18, RNA in situ) PMID:15618518
- Zfp553: (TS17, RNA in situ) PMID:15618518; (TS21, RNA in situ) PMID:15618518
- Tapt1: (TS28, RNA in situ) PMID:15226823
- Hsd11b1: (TS22, RNA in situ) PMID:14681479
- Rsph1: (TS22, RNA in situ) PMID:14681479
- Ctnna1: (TS23, RNA in situ) PMID:21267068; (TS22, RNA in situ) PMID:14681479
- Trp53inp2: (TS21, RNA in situ) PMID:17238154
- Acox1: (TS22, RNA in situ) PMID:14681479
- Erdr1x: (TS28, RNA in situ) PMID:15226823
- Fads2: (TS22, RNA in situ) PMID:14681479
- Nr2c1: (TS21, RNA in situ) PMID:15618518; (TS17, RNA in situ) PMID:15618518; 1 more
- Wipi1: (TS28, RNA in situ) PMID:15226823
- Fgf11: (TS22, RNA in situ) PMID:14681479; (TS20, RNA in situ) PMID:10644718
- Zdhhc16: (TS18, RNA in situ) PMID:15618518
- Pou2f2: (TS16, RNA in situ) PMID:1550677; (TS20, RNA in situ) PMID:1550677; 1 more
- Gtf2i: (TS18, RNA in situ) PMID:15618518; (TS17, RNA in situ) PMID:15618518; 3 more
- Pou3f3: (TS27, immunohistochemistry) PMID:22892427; (TS27, RNA in situ) PMID:15618518; 3 more
- Dhrs3: (TS22, RNA in situ) PMID:14681479
- Fosb: (TS17, RNA in situ) PMID:15618518; (TS27, RNA in situ) PMID:15618518
- B930036G03Rik (RIKEN cDNA B930036G03 gene): (TS28, RNA in situ) PMID:15226823
- Clu: (TS28, RNA in situ) PMID:15226823; (TS22, RNA in situ) PMID:14681479
- Tgm2: (TS22, RNA in situ) PMID:14681479
- Fezf2: (TS21, RNA in situ) PMID:15618518; (TS27, RNA in situ) PMID:15618518
- Tenm3: (TS22, RNA in situ) PMID:14681479
- Hivep2: (TS17, RNA in situ) PMID:15618518; (TS21, RNA in situ) PMID:15618518
- Ppard: (TS17, RNA in situ) PMID:15618518; (TS18, RNA in situ) PMID:15618518
- Grhl1: (TS17, RNA in situ) PMID:15618518; (TS21, RNA in situ) PMID:15618518
- Ikzf1: (TS21, RNA in situ) PMID:15618518; (TS27, RNA in situ) PMID:15618518; 2 more
- Nr2e3: (TS17, RNA in situ) PMID:15618518; (TS16, RNA in situ) PMID:15618518
- Hsf4: (TS17, RNA in situ) PMID:15618518
- Prdx6b: (TS22, RNA in situ) PMID:14681479
- Asf1b: (TS17, RNA in situ) PMID:15618518; (TS21, RNA in situ) PMID:15618518; 2 more
- Rtbdn: (TS28, RNA in situ) PMID:15226823
- Fyn: (TS22, RNA in situ) PMID:14681479
- Mtf2: (TS22, RNA in situ) PMID:14681479; (TS17, RNA in situ) PMID:15618518; 1 more
- Abcc5: (TS22, RNA in situ) PMID:14681479
- Zfp60: (TS21, RNA in situ) PMID:15618518; (TS18, RNA in situ) PMID:15618518; 2 more
- Atp6v1a: (TS22, RNA in situ) PMID:14681479
- Cox6b1: (TS22, RNA in situ) PMID:14681479
- Impdh2: (TS22, RNA in situ) PMID:14681479
- Pus7l: (TS17, RNA in situ) PMID:26238476
- Avp: (TS22, RNA in situ) PMID:14681479
- Pofut2: (TS22, RNA in situ) PMID:14681479
- Ncoa1: (TS21, RNA in situ) PMID:15618518; (TS17, RNA in situ) PMID:15618518; 1 more
- Jag1: (TS17, RNA in situ) PMID:26238476
- Ccn3: (TS22, RNA in situ) PMID:14681479
- Dbr1: (TS23, RNA in situ) PMID:21267068
- Cntf: (TS22, RNA in situ) PMID:14681479
- Pnliprp1: (TS22, RNA in situ) PMID:14681479
- Palm: (TS23, RNA in situ) PMID:21267068
- Dhfr: (TS22, RNA in situ) PMID:14681479; (TS20, RNase protection) PMID:1989904
- Notch1: (TS17, RNA in situ) PMID:11731257; (TS21, western) PMID:17685488; 1 more
- Rnu4atac: (TS15, RNA in situ) PMID:25492806; (TS20, RNA in situ) PMID:25492806; 1 more
- Gyg1: (TS22, RNA in situ) PMID:14681479
- Nkx3-1: (TS17, RNA in situ) PMID:15618518; (TS21, RNA in situ) PMID:15618518; 1 more
- Zcchc14 (zinc finger, CCHC domain containing 14): (TS21, RNA in situ) PMID:15618518; (TS17, RNA in situ) PMID:15618518
- Sart1: (TS18, RNA in situ) PMID:15618518; (TS17, RNA in situ) PMID:15618518
- Cdk1: (TS22, RNA in situ) PMID:9547506; (TS22, RNA in situ) PMID:14681479
- Zfp868: (TS17, RNA in situ) PMID:15618518; (TS18, RNA in situ) PMID:15618518
- Sst: (TS22, RNA in situ) PMID:14681479
- Abtb3: (TS17, RNA in situ) PMID:15618518; (TS18, RNA in situ) PMID:15618518
- B3galnt1: (TS22, RNA in situ) PMID:14681479
- Fgf2: (TS16, RT-PCR) PMID:7682010; (TS22, RNA in situ) PMID:16123981; 4 more
- Aldh4a1: (TS22, RNA in situ) PMID:14681479
- Wnt5a: (TS22, RNA in situ) PMID:14681479
- Mcm8: (TS23, RNA in situ) PMID:21267068
- Evl: (TS28, RNA in situ) PMID:15226823
- Tdg: (TS22, RNA in situ) PMID:9794235
- Zfp281: (TS17, RNA in situ) PMID:15618518; (TS18, RNA in situ) PMID:15618518
- Zfp64: (TS17, RNA in situ) PMID:15618518
- Cmpk1: (TS22, RNA in situ) PMID:14681479
- Csl (citrate synthase like): (TS22, RNA in situ) PMID:14681479
- Lrrc4c: (TS17, RNA in situ) PMID:18848646
- Cenpf: (TS22, RNA in situ) PMID:14681479
- Rasgrf1: (TS22, RNA in situ) PMID:14681479
- Cfap20: (TS24, RNA in situ) PMID:15226823; (TS28, RNA in situ) PMID:15226823
- Tff3: (TS22, RNA in situ) PMID:14681479
- Vps37a: (TS15, immunohistochemistry) PMID:37573008; (TS17, immunohistochemistry) PMID:37573008
- Aff4: (TS22, RNA in situ) PMID:14681479
- Akr1e1: (TS28, RNA in situ) PMID:15226823
- Cbx5: (TS22, RNA in situ) PMID:14681479
- Napb: (TS17, RNA in situ) PMID:8013662; (TS24, RNA in situ) PMID:15226823
- Jazf1 (JAZF zinc finger 1): (TS20, RNA in situ) PMID:15509224; (TS21, RNA in situ) PMID:15509224
- Trim26: (TS18, RNA in situ) PMID:15618518; (TS17, RNA in situ) PMID:15618518
- Foxh1: (TS18, RNA in situ) PMID:15618518; (TS17, RNA in situ) PMID:15618518
- Prune2: (TS22, RNA in situ) PMID:14681479
- Ndufa13: (TS22, RNA in situ) PMID:14681479
- St6galnac5: (TS22, RNA in situ) PMID:14681479
- Arhgap35: (TS23, RNA in situ) PMID:11044403
- Ubash3b (ubiquitin associated and SH3 domain containing, B): (TS24, RNA in situ) PMID:15226823; (TS28, RNA in situ) PMID:15226823
- Zfand6: (TS21, RNA in situ) PMID:15618518; (TS17, RNA in situ) PMID:15618518; 1 more
- Syt4: (TS22, RNA in situ) PMID:14681479
- Dscam: (TS20, RNA in situ) PMID:11749073; (TS15, RNA in situ) PMID:9426258
- Etv6: (TS22, RNA in situ) PMID:14681479; (TS17, RNA in situ) PMID:15618518; 2 more
- Taok2: (TS28, RNA in situ) PMID:15226823
- Pou1f1: (TS17, RNA in situ) PMID:15618518
- Smarcad1: (TS26, RNA in situ) PMID:1489724; (TS23, RNA in situ) PMID:1489724; 3 more
- Prkcz: (TS22, RNA in situ) PMID:14681479

Identifier: EMAPA:16470
Parent terms: part of nervous system
Child terms with annotated genes: future spinal cord (2704); central nervous system ganglion (3855); tail central nervous system (99); brain (11319); central nervous system nerve (17); spinal cord (6370); meninges (2225); floor plate (432); central nervous system roof plate (1959); central nervous system vascular element (197); ventricular layer (3842); neural plate (500); white matter (379); primitive meninges (11); gray matter (7457); ependyma (133); neuraxis flexure (4); alar plate (5440); basal plate (2795); glia limitans (1)
